Organism: Homo sapiens
Source: Harmonizome dataset Pathway Commons Protein-Protein Interactions
Set type: interacting protein
Association: protein-protein associations from low-throughput or high-throughput protein-protein interaction data
Measurement: association by data aggregation

Genes (284):
AAK1, ABLIM1, AGAP3, AGTR1, AMPD2, ARAF, ARHGEF2, ARRB2, AURKA, AURKB, BAD, BAIAP2, BIRC6, BLTP3B, BLVRA, BMP2K, BRAF, BRAP, BTRC, CALR, CAMK2A, CAMK2B, CAMK2D, CAMK2G, CAMKK1,
CASP9, CBL, CCDC6, CDC25C, CDC37, CDC42EP1, CDK1, CDK16, CDK17, CDK18, CDK5, CEP170, CEP170B, CFLAR, CHEK1, CLASP1, CLASP2, CPNE1, CPNE4, CRTC2, CRTC3, CYFIP2, CYLD, DCC, DDX6,
DENND1A, DENND4A, DENND4C, DMTN, DOCK11, EDC3, EFNB1, EFNB2, EFNB3, EGFR, EIF4E2, ELAVL1, ELK1, EP300, EPB41L3, EPHB1, EPHB2, ERBB2, ERBB3, EXO1, FER, FOXM1, FOXO3, GAB1, GAB2,
GAK, GAPVD1, GARRE1, GIGYF1, GIGYF2, GRB10, GRB2, GRIP1, GSK3B, HDAC4, HDAC5, HDAC7, HGS, HLA-B, HNRNPD, HRAS, HSP90AA1, HSP90AB1, HSPA1B, HSPA4, HSPA5, HSPA8, HSPA9, IKBKE, IL17RD,
IL2, IL2RA, IL2RB, IL2RG, IL6, IL6R, IL6ST, IQGAP1, IRS2, IRS4, JAK1, JAK2, JAK3, KIAA0930, KIAA1671, KIF1B, KIF1C, KLC2, KLC4, KRAS, KRT8, KSR1, KSR2, LAMTOR2, LAMTOR3,
LARP1, LCK, LIMA1, LIMK1, LMO7, LSP1, LUZP1, MAP2K2, MAP2K7, MAP3K1, MAP3K11, MAP3K2, MAP3K4, MAP3K8, MAPK1, MAPK14, MAPK15, MAPK3, MAPK6, MAPK7, MAPK8, MAPK8IP3, MAPK9, MARK1, MARK2,
MARK3, MAST2, MTMR12, MTREX, MYC, NADK, NAV1, NCKAP1, NCKIPSD, NEK11, NEK9, NELFA, NELFB, NF1, NFE2L2, NRAS, NRG1, NTN1, PAK1, PAK4, PAQR3, PARP8, PARVA, PDPK1, PEBP1,
PEBP4, PFKFB2, PHKB, PHKG2, PHLDB2, PI4KB, PIK3C2A, PIK3CA, PIK3CG, PIK3R1, PIK3R6, PKM, PKP2, PLA2G4A, PLEKHA5, PLEKHA7, PLK1, PLK3, PPFIA1, PPFIBP1, PPM1H, PPP2CA, PPP2R1A, PPP2R2B, PPP2R5D,
PRKAA1, PRKAA2, PRKCD, PRKCI, PRKCZ, PRKDC, PTPN11, PTPN13, PTPN14, PUM1, R3HDM1, R3HDM2, RAB11FIP1, RAB11FIP2, RAF1, RALGPS2, RAPGEF6, RASAL2, REEP4, RICTOR, RPS6KA2, RPS6KA4, RTKN, RUSC1, SACK1B,
SAMD4A, SAMD4B, SH3PXD2A, SH3RF1, SH3RF3, SHC1, SHH, SHKBP1, SHROOM3, SIPA1L3, SORBS1, SORBS2, SOS1, SRC, SRGAP2, STAM, STAT3, STK3, STK4, SUMO1, TANC2, TBC1D1, TBC1D22A, TBC1D22B, TBC1D4,
TBC1D5, TBK1, TNK1, TP53BP2, TPD52L1, TRAF3, TRAF6, TRIB1, TRIB3, TRIM32, TSC2, TTC28, TYK2, UBC, ULK3, USP54, USP8, VAV1, VCP, VIPAS39, VPS33B, VRK2, WDR83, WNK1, YAP1,
YES1, YWHAB, YWHAE, YWHAG, YWHAH, YWHAQ, YWHAZ, ZCCHC8, ZFP36L2

Gene list: MAP2K1
mitogen-activated protein kinase kinase 1. The protein encoded by this gene is a member of the dual specificity protein kinase family, which acts as a mitogen-activated protein (MAP) kinase kinase. MAP kinases, also known as extracellular signal-regulated kinases (ERKs), act as an integration point for multiple biochemical signals. This protein kinase lies upstream of MAP kinases and stimulates the enzymatic activity of MAP kinases upon wide variety of extra- and intracellular signals. As an essential component of MAP kinase signal transduction pathway, this kinase is involved in many cellular processes such as proliferation, differentiation, transcription regulation and development. [provided by RefSeq, Jul 2008] (NCBI Entrez Gene Database, 5604)
Link: http://www.ncbi.nlm.nih.gov/gene/5604
